Organism: Danio rerio
Source: FishEnrichr library GO Molecular Function 2018
Set type: genes annotated to a Gene Ontology molecular function

Genes (76):
- taar18d (trace amine associated receptor 18d)
- taar10d (trace amine-associated receptor 10d)
- taar20a1 (trace amine associated receptor 20a1)
- taar10c (trace amine-associated receptor 10c)
- taar19o (trace amine associated receptor 19o)
- taar15 (trace amine associated receptor 15)
- taar20n (trace amine associated receptor 20n)
- taar13d (trace amine associated receptor 13d)
- taar12g (trace amine associated receptor 12g)
- taar14l (trace amine associated receptor 14l)
- taar13b (trace amine associated receptor 13b)
- taar18g (trace amine associated receptor 18g)
- taar19e (trace amine associated receptor 19e)
- taar18j (trace amine associated receptor 18j)
- taar12b (trace amine associated receptor 12b)
- taar20z (trace amine associated receptor 20z)
- si:ch211-238p8
- taar20a (trace amine associated receptor 20a)
- taar19m (trace amine associated receptor 19m)
- taar20g
- taar14j (trace amine associated receptor 14j)
- si:ch211-139n6
- si:dkey-246e3
- taar18e (trace amine associated receptor 18e)
- taar20d1 (trace amine associated receptor 20d1)
- taar18c (trace amine associated receptor 18c)
- taar19j (trace amine associated receptor 19j)
- taar10b (trace amine-associated receptor 10b)
- taar13e (trace amine associated receptor 13e)
- taar12f (trace amine associated receptor 12f)
- taar14d (trace amine associated receptor 14d)
- taar12a (trace amine associated receptor 12a)
- taar12h (trace amine associated receptor 12h)
- taar14b (trace amine associated receptor 14b)
- taar19f (trace amine associated receptor 19f)
- taar19u (trace amine associated receptor 19u)
- taar19h (trace amine associated receptor 19h)
- taar20b (trace amine associated receptor 20b)
- taar20h (trace amine associated receptor 20h)
- taar19p (trace amine associated receptor 19p)
- taar20c1 (trace amine associated receptor 20c1)
- si:dkey-181m19
- taar20t (trace amine associated receptor 20t)
- taar19k (trace amine associated receptor 19k)
- taar14h (trace amine associated receptor 14h)
- taar20i (trace amine associated receptor 20i)
- taar20u (trace amine associated receptor 20u)
- taar14g (trace amine associated receptor 14g)
- taar18h (trace amine associated receptor 18h)
- taar19a (trace amine associated receptor 19a)
- taar20r (trace amine associated receptor 20r)
- taar12j (trace amine associated receptor 12j)
- taar19i
- taar16f (trace amine associated receptor 16f)
- taar14a (trace amine associated receptor 14a)
- taar20q (trace amine associated receptor 20q)
- taar12c (trace amine associated receptor 12c)
- taar20f
- taar13c (trace amine associated receptor 13c)
- taar19c (trace amine associated receptor 19c)
- taar14e (trace amine associated receptor 14e)
- taar18b (trace amine associated receptor 18b)
- taar16g (trace amine associated receptor 16g)
- taar20x (trace amine associated receptor 20x)
- taar20c (trace amine associated receptor 20c)
- taar19b (trace amine associated receptor 19b)
- taar16a
- taar18a (trace amine associated receptor 18a)
- taar17a (trace amine associated receptor 17a)
- taar12e (trace amine associated receptor 12e)
- taar14f (trace amine associated receptor 14f)
- taar19q (trace amine associated receptor 19q)
- taar12i (trace amine associated receptor 12i)
- taar11 (trace amine-associated receptor 11)
- taar19d (trace amine associated receptor 19d)
- taar1b (trace amine associated receptor 1b)

Set: trace-amine receptor activity (GO:0001594)
